Organism: Schizosaccharomyces pombe
Source: PomBase single-locus phenotype annotations

Genes whose perturbation gives this phenotype (1):
- rad51 (RecA family recombinase RAD51): rad51-II3A (amino_acid_mutation, Not assayed or wild type, Immunolocalization experiment data) PMID:28475874

Phenotype: normal DNA binding during cellular response to DNA damage
A molecular function phenotype in which occurrence of DNA binding by a gene product is normal (i.e. indistinguishable from wild type) during a cellular response to DNA damage. The relevant gene product may be encoded by the mutated gene, or by a different gene.
Identifier: FYPO:0006088
Parent terms: is a normal DNA binding
